Edasalonexent
Homo sapiens, Probes & Drugs

Targets (5):
- NFKB1 (nuclear factor kappa B subunit 1): inhibitor; drug target
- NFKB2 (nuclear factor kappa B subunit 2): inhibitor; drug target
- REL (REL proto-oncogene, NF-kB subunit): inhibitor
- RELA (RELA proto-oncogene, NF-kB subunit): inhibitor; drug target
- RELB (RELB proto-oncogene, NF-kB subunit): inhibitor
